Organism: Homo sapiens
Source: Enrichr library Elsevier Pathway Collection
Set type: genes taking part in a curated pathway
Resource: http://www.transgene.ru/disease-pathways/

Genes (59):
APOA1, TNFRSF11A, IL36A, SYVN1, IL15, STAT1, PRL, CD40LG, CHI3L1, IL2, IL17RA, IFNG, CYP1A1, PPARG, TP53, TNFSF11, SST, RUNX3, LEP, IL13, CD28, HLA-B, IL21, TNFAIP3, MICA,
IL17A, CARD14, SIGIRR, JUN, IFNB1, HLA-E, CSF1, CYP2C19, STAT3, IL23A, IL6, HLA-C, FGF1, FGF2, TNIP1, ADORA3, IL1B, IL36RN, IL10, CTSK, CD4, NOD2, TNFSF12, KIR2DS1, IL12B,
TNF, TNFRSF11B, KIR2DS2, PRKCD, NFKBIA, IL2RA, ABCB1, IL23R, TNFRSF1B

Gene list: Proteins Involved in Psoriatic Arthritis
